Organism: Pseudomonas aeruginosa PAO1
Source: Gene Ontology annotations
Aspect: molecular function
Evidence codes: IBA biological aspect of ancestor

Genes annotated directly (1):
- PA1746 (hypothetical protein): enables, IBA

GO term: ADP-ribosylglutamate-[protein] hydrolase activity
Catalysis of the reaction: 5-O-(ADP-D-ribosyl)-L-glutamyl-[protein] + H2O = L-glutamyl-[protein] + ADP-D-ribose + H+.
Identifier: GO:0140293
Synonyms: ADP-ribosylglutamate hydrolase activity
Parent terms: is a hydrolase activity, hydrolyzing N-glycosyl compounds; is a catalytic activity, acting on a protein
